Organism: Caenorhabditis elegans
Source: WormBase anatomy annotations

Genes expressed here (1):
- ceh-2 (Homeobox protein ceh-2): WBPaper00005973

Structure: pm2DR
Pharyngeal muscle cell (nucleus)
Identifier: WBbt:0004331
Parent terms: is a pm2 precursor
